Organism: Homo sapiens
Source: Probes & Drugs

Targets (17):
- CA: biochemical pActivity 6.11; cellular pActivity 6.11
- CA1 (carbonic anhydrase 1): biochemical pActivity 4.68
- CA12 (carbonic anhydrase 12): biochemical pActivity 7.26
- CA14 (carbonic anhydrase 14): biochemical pActivity 5.49
- CA15: biochemical pActivity 5.33
- CA2 (carbonic anhydrase 2): biochemical pActivity 6.9
- CA4 (carbonic anhydrase 4): biochemical pActivity 6.35
- CA5A (carbonic anhydrase 5A): biochemical pActivity 4.91
- CA5B (carbonic anhydrase 5B): biochemical pActivity 5.16
- CA6 (carbonic anhydrase 6): biochemical pActivity 5.38
- CA7 (carbonic anhydrase 7): biochemical pActivity 7.18
- CA9 (carbonic anhydrase 9): biochemical pActivity 7.66
- CAN2: biochemical pActivity 6.06
- CYNT: biochemical pActivity 5.94
- MTCA1: biochemical pActivity 5.26
- MTCA2: biochemical pActivity 4.46
- NCE103: biochemical pActivity 5.12

Compound: PD218153
